negative regulation of DNA helicase activity (GO:1905775)
Homo sapiens, miEAA, GO Annotations indirect mature

microRNAs (1):
- hsa-miR-26b-5p
